Organism: Drosophila melanogaster
Source: Gene Ontology annotations
Aspect: biological process
Evidence codes: IBA biological aspect of ancestor; ISS sequence or structural similarity

Genes annotated directly (1):
- Cdep (Chondrocyte-derived ezrin-like domain containing protein): involved in, ISS

Genes annotated directly: involved in, IBA (4):
Rac2 Rac1 RhoL CG11807

GO term: Rac protein signal transduction
An intracellular signaling cassette in which a small monomeric GTPase of the Rac subfamily relays a signal.
Identifier: GO:0016601
Synonyms: Rac mediated signal transduction
Parent terms: is a small GTPase-mediated signal transduction
